IGKV2-29 (Homo sapiens): relations recorded in curated interaction databases

IGKV2-29 interacts with MAPT (IntAct) [PMID 35063084]; PPP1R15A (IntAct) [PMID 29109149].